Organism: Mus musculus
Source: miEAA, miRTarBase mature

microRNAs (2):
mmu-miR-706, mmu-miR-494-3p

microRNA set: Otx1
